PURG (purine rich element binding protein G)
Homo sapiens, ChEA3 tissue library, other lower GI

Content: genes co-expressed with the factor in samples of this tissue

Co-expressed genes (300):
ZFP69B, C18orf54, ZNF781, SYCP2L, BORA, SYCP2, ZFP1, ZNF732, RP11-611L7.2, DUS4L, ZNF354C, TMEM263, NFYB, EPM2AIP1, MSANTD3-TMEFF1, RP11-478C6.6, NAP1L3, AC008914.1, NHS, BBS10, RAB39B, QKI, GLRB, DSCC1, ZNF726,
CTD-2623N2.3, MBLAC2, CTD-2561J22.2, RP11-210N13.1, BIVM, RP11-724O16.1, RANP4, NAP1L1, ELOVL4, CGGBP1, RFXAP, NUDT21, BMI1, LZTFL1, VN1R81P, USP44, CNTNAP3P1, SLC25A36, ZNF300, TMEFF1, IFT80, NEDD1, SET, EFCAB7, EIF3EP1,
GTF2A1, PABPC1P7, HECTD2, BNIP3P17, TRIM60P18, SRSF10, PLK4, DCAF17, MSTN, UBE2FP3, TAS2R10, ZBTB33, ZDHHC17, RP11-390G14.1, TTC14, SLC22A15, NUCKS1, SMIM17, ST6GAL2, RP3-468K18.6, BCLAF1, CCNJ, RP11-255H23.5, RNF146, FOXD4L5,
ZFP2, GOPC, MTX3, UBE2Q2, ARL15, ZBTB6, HLTF, PPP4R4, G2E3, TIGD7, ZNF117, CATSPERE, AC073415.2, CEP85L, B3GALNT1, SLC39A10, CBFB, U2SURP, CENPH, ZBED8, ZNF572, TIA1, LIN9, ZNF730, TTK,
NUF2, ZNF260, POT1, DPY19L1, ETAA1, RP11-562I5.1, RCBTB2, OSTCP1, NECAB1, ZNF449, RP11-686D22.3, SFPQ, RP11-258C19.4, PDC, FGFR1OP2, NXT2, CCNA2, FAM76B, MARCKS, RP11-242D8.2, CUL5, CBLL1, GNPDA2, RIMOC1, RUMY4,
DIMT1, CTD-2062F14.2, SAMTOR, SLC22A16, SMARCAD1, ZXDA, PHF6, TSEN15, MTPN, FKTN, IMPACT, PARPBP, ZRANB2, SGPP1, RP11-562I5.2, XPO1, SLC25A40, ZNF878, FAM8A1, DPY19L2, RBBP4, GXYLT1, FANCL, YAP1, ZNF239,
SYNCRIP, MANEA, AC069282.6, PURB, RP13-210D15.8, RP11-678L1.1, SMARCA1, ZNF146, ZFP69, FBXO5, HNRNPH1, RP11-1365D11.1, VN1R83P, ZNF25, TAS2R20, ATG4C, MEX3B, DCUN1D4, PCNP, FBXO11, SIKE1, GOLGA8CP, TRPC1, PMP2, ZNF833P,
ZNF92, IPO7, POLI, AP1S2, ZNF354A, RP11-30L15.4, SMAD5, HMGN1, TRUB1, YWHAZP4, VN1R108P, SPATA2P1, RP11-526D8.11, DCD, PRPF40A, DPY19L2P4, RP11-458F8.1, FRS2, LRRC39, GPRASP3, UBLCP1, RFC3, RAD23B, ZNF849P, BMS1P16,
ZNF569, RP1-7G5.5, SMIM13, RP11-517P14.7, ERGIC2, TAF5, CCDC82, RP11-573M3.3, VPS26A, PSIP1, MTND4P26, OSBPL8, TMEM123, CPSF6, ERVFRD-3, NLGN1, GPR180, FGF8, ABCE1, ZNF770, DCAF16, NOXRED1, RP11-673E1.3, TUBE1, CNOT7,
ZBTB26, MYBL1, HFM1, SLC66A3, CCDC14, OR10AE1P, TCERG1, PTAR1, RP11-598P20.3, RP11-382D8.3, WDR5B, RP11-397J20.1, PRKD3, COPS2, GASK1B, FIGNL1, MIB1, ZNF887P, ZNF367, TNPO1, RP11-326C3.16, SMARCA5, THOC1, FAM13B, NEMP1,
SCML2P2, TSNAX-DISC1, RWDD4, TIPRL, CBX3P2, SEC63, RP11-603J24.9, USP1, RRM2B, DEK, SPATA31H1, CHIC1, PPP2R5E, RP11-797H7.1, FBXL21P, ZNF624, DPY19L2P1, MSANTD2, RP11-144O23.8, SUV39H2, TAF1A, TIMM9P2, ZNF181, E2F7, WDR36,
ORMDL1, AC087350.1, ADAMTS20, ZNF670, SOCS4, MAGOH2P, TSLIG3B, NUDT10, AC026369.1, WDR35, RP3-408N23.4, PRTFDC1, CYYR1, HAUS6, PABPC4L, PJVK, PGBD1, RP11-110I1.5, FMR1, ZXDB, TMEM170B, ANP32E, RP3-382I10.7, ZNF253, RFX3
